# carboxy-lyase activity (GO:0016831)

Organism: Mus musculus
Source: miEAA, GO Annotations indirect mature

microRNAs (6):
mmu-miR-1943-5p mmu-miR-3473a mmu-miR-741-3p mmu-miR-185-5p mmu-miR-1894-5p mmu-miR-882
